Organism: Homo sapiens
Source: Gene Ontology annotations
Aspect: cellular component
Evidence codes: IBA biological aspect of ancestor; IEA electronic annotation; ISS sequence or structural similarity

Genes annotated directly (3):
- CDC14A (cell division cycle 14A): located in, ISS; IEA
- IFT20 (intraflagellar transport 20): located in, IEA
- MKKS (MKKS centrosomal shuttling protein): is active in, IBA | located in, IEA

GO term: kinociliary basal body
A ciliary basal body that is part of a kinocilium.
Identifier: GO:1902636
Synonyms: cilial basal body of kinocilium; ciliary basal body of kinocilium; cilium basal body of kinocilium; kinocilial basal body; kinocilium basal body; kinocilium ciliary basal body
Parent terms: is a ciliary basal body; part of kinocilium
